Organism: Homo sapiens
Source: Harmonizome dataset Pathway Commons Protein-Protein Interactions
Set type: interacting protein
Association: protein-protein associations from low-throughput or high-throughput protein-protein interaction data
Measurement: association by data aggregation

Genes (228):
MED24, CDK19, DHCR7, TOMM70, RPL3, COPB2, ATP5PO, EMD, PIKFYVE, MOGS, ESYT1, MON2, RAB7A, HLA-C, CCNC, TUBA1B, HNF4A, STT3A, NCLN, DDOST, LMBR1, NOMO1, PHGDH, ATAD3B, COMT,
HAX1, SMC1A, ATAD3A, MDN1, ACSL4, YWHAB, POLR2A, CA12, SEC22B, SPAG5, BLOC1S2, SPTLC2, EPHX1, TFRC, AUP1, TMED9, OSBPL8, SACM1L, RAB4A, AGPS, NIPSNAP1, CANX, UBC, TM9SF4, HSPD1,
MED15, AFG3L2, MED12, HEATR1, MTDH, MED23, ESYT2, TBC1D15, ISG15, FANCD2, PTPN1, SMC3, RAB8A, SLC25A5, NUP93, ATP2B4, GDPD1, DPM1, HSD17B12, RUVBL1, RPL14, RDH13, TRIP13, HACD3, PGRMC2,
TUFM, RAB6A, SUCLA2, CLPX, SEC61A1, CYB5R3, LMAN2, TIMM50, MED29, MED14, RTN4, CLCC1, RBP2, RFC3, DNAJA2, MED25, TBCD, HECTD1, PGRMC1, MED13, WRNIP1, TMEM161A, NDUFS2, MED20, B3GNT1,
LPCAT1, DDB1, MTX1, YWHAQ, CYP51A1, PRKDC, ATP5F1B, GOLGA2, YWHAZ, PTOV1, GLUD1, AKAP8L, PTGES2, ATP1A1, YWHAG, DYNC1LI1, LETM1, HSPA1B, SRPRB, YWHAE, SCO2, RAB2A, LRPPRC, APMAP, CIP2A,
RAD23B, DHRS7, TTI1, DHRS7B, CERS1, ATP2A2, LRRC59, MED17, BCAP31, TRIM28, TMX1, SLC7A5, RAI14, GPAT4, SLC3A2, DYNC1LI2, SRP72, NDUFS3, HADHA, ACSL1, FAF2, PGAM5, SPTLC1, SCAMP3, DNAJB12,
MED8, PPT1, NLRX1, COPA, MED16, TOR1AIP1, HUWE1, COPB1, NSDHL, RLBP1, RAB5C, SLC25A3, CAD, RAB11A, HM13, RAB14, TUBB4B, PPP6C, FAR1, IPO8, GCN1, GNPAT, KPNA2, ACSL3, SCFD1,
ATR, FDFT1, AIFM1, NUP205, UNC45A, ROBO2, PRKAR2A, STT3B, CLPTM1, TRAP1, RPN1, MED9, NUP210, HSPA8, XPO5, DNAJA1, ATP5PB, PYCR2, DDX20, UBE3C, YME1L1, TNPO1, SUMO2, XPO1, VCP,
ARFGEF2, SRP68, MED27, SCCPDH, CSTF1, TRAFD1, MED4, ARFGEF1, VAC14, ARL8B, POLR2B, PSMC6, ATP1B3, NOP58, VAT1, MED26, CLPB, DYNC1I2, DYNC1H1, KLHDC2, IPO7, ATP5F1C, CAPRIN1, ALDH3A2, RAB5B,
TUBA1C, MED13L, ATP5F1A

Gene list: RDH11
retinol dehydrogenase 11 (all-trans/9-cis/11-cis). The protein encoded by this gene is an NADPH-dependent retinal reductase and a short-chain dehydrogenase/reductase. The encoded protein has no steroid dehydrogenase activity. [provided by RefSeq, Nov 2011] (NCBI Entrez Gene Database, 51109)
Link: http://www.ncbi.nlm.nih.gov/gene/51109
